Organism: Homo sapiens
Source: DisGeNET, curated associations
Class: Pathologic Function

Associated genes (13):
- ADA (adenosine deaminase): score 0.30; CTD; 2 papers
- ADCYAP1 (adenylate cyclase activating polypeptide 1): score 0.30; CTD; 1 papers
- ADRB1 (adrenoceptor beta 1): score 0.30; CTD; 1 papers
- AGT (angiotensinogen): score 0.30; CTD; 1 papers
- BDKRB2 (bradykinin receptor B2): score 0.30; CTD; 1 papers
- CAT (catalase): score 0.30; CTD; 1 papers
- IL1B (interleukin 1 beta): score 0.30; CTD; 1 papers
- KNG1 (kininogen 1): score 0.30; CTD; 1 papers
- LIPC (lipase C, hepatic type): score 0.30; CTD; 1 papers
- NOS2 (nitric oxide synthase 2): score 0.30; CTD; 1 papers
- PTGS2 (prostaglandin-endoperoxide synthase 2): score 0.30; CTD; 1 papers
- TAC1 (tachykinin precursor 1): score 0.30; CTD; 2 papers
- ADIPOQ (adiponectin, C1Q and collagen domain containing): score 0.30; CTD; 1 papers

Disease: Venous Engorgement
UMLS: C0042484
